CPA1 (Homo sapiens): relations recorded in curated interaction databases

CPA1 interacts with ARRB1 (IntAct/BioGRID) [PMID 17620599]; CPA4 (IntAct) [PMID 23746805].